RNA-directed RNA polymerase activity
Candida albicans SC5314, Gene Ontology annotations

Catalysis of the reaction: nucleoside triphosphate + RNA(n) = diphosphate + RNA(n+1); uses an RNA template, i.e. the catalysis of RNA-template-directed extension of the 3'-end of an RNA strand by one nucleotide at a time.

Identifier: GO:0003968
Synonyms: RdRP activity; RNA nucleotidyltransferase (RNA-directed) activity; RNA-dependent RNA polymerase activity; RNA-dependent RNA replicase activity; RNA-directed 5'-3' RNA polymerase activity
Parent terms: is a 5'-3' RNA polymerase activity
Aspect: molecular function
Evidence codes: IDA direct assay; IMP mutant phenotype

Genes annotated directly (1):
- DCR1 (ribonuclease III): enables, IDA PMID:22173636; IMP PMID:22173636
